Relations of Homo sapiens SF3B1 in MSigDB transcription factor motif sets, through Pathway Commons

SF3B1 has its expression controlled by AR; ELK1; FOXN1; LEF1; MYB; NR3C1.